Organism: Homo sapiens
Source: Enrichr library Jensen COMPARTMENTS
Set type: proteins located in a subcellular compartment
Resource: http://compartments.jensenlab.org/

Genes (19):
- TRIM13 (tripartite motif containing 13)
- TPM2 (tropomyosin 2)
- MGAM (maltase-glucoamylase)
- DPAGT1 (dolichyl-phosphate N-acetylglucosaminephosphotransferase 1)
- PIGQ (phosphatidylinositol glycan anchor biosynthesis class Q)
- DAG1 (dystroglycan 1)
- DPM1 (dolichyl-phosphate mannosyltransferase subunit 1, catalytic)
- PIGP (phosphatidylinositol glycan anchor biosynthesis class P)
- DPM3 (dolichyl-phosphate mannosyltransferase subunit 3, regulatory)
- SACM1L (SAC1 like phosphatidylinositide phosphatase)
- PIGA (phosphatidylinositol glycan anchor biosynthesis class A)
- PSMD4 (proteasome 26S subunit ubiquitin receptor, non-ATPase 4)
- PIGC (phosphatidylinositol glycan anchor biosynthesis class C)
- MGAT4C (MGAT4 family member C)
- PNRC1 (proline rich nuclear receptor coactivator 1)
- PIGT (phosphatidylinositol glycan anchor biosynthesis class T)
- DPM2 (dolichyl-phosphate mannosyltransferase subunit 2, regulatory)
- KLHL41 (kelch like family member 41)
- PIGH (phosphatidylinositol glycan anchor biosynthesis class H)

Set: dolichol-phosphate-mannose synthase complex
